renal agenesis
Rattus norvegicus, Alliance of Genome Resources disease annotations

A renal disease that is characterized by the failure of one or both kidneys to develop.

Identifier: DOID:14766
Synonyms: bilateral renal agenesis; hereditary renal agenesis; Hereditary Renal Aplasia; hereditary urogenital adysplasia; HRA; RENAL ADYSPLASIA
Parent terms: is a kidney disease; is a Urogenital Abnormalities
Child terms with annotated genes: bilateral renal aplasia (1)
Evidence codes: IEA electronic annotation

Associated genes (4):
- Fgf20 (fibroblast growth factor 20): implicated via orthology, IEA based on FGF20 (Hsa)
- Gfra1 (GDNF family receptor alpha 1): implicated via orthology, IEA based on GFRA1 (Hsa)
- Greb1l (GREB1 like retinoic acid receptor coactivator): implicated via orthology, IEA based on GREB1L (Hsa), greb1l (Dre)
- Itga8 (integrin subunit alpha 8): implicated via orthology, IEA based on ITGA8 (Hsa)

Further genes annotated to more specific terms (1):
Npnt
